Organism: Homo sapiens
Source: Enrichr library DisGeNET
Set type: genes associated with a disease
Resource: https://www.disgenet.org

Genes (767):
IL6, F11-AS1, TRPM7, SPSB4, SERPINA9, GSDME, CYP4A11, HSPA2, PRH1, CFH, SLC25A38, NEDD4L, MPO, ERCC6L, ASIC1, EFNA5, CSF2, KDR, AHSG, ENO2, GRK2, GAS6, BID, HRH1, DVL1,
CSF3, PROZ, SH2B3, FGA, KLK4, MTRR, GATM, PITX2, FGF1, MICAL2, INPP5D, IGAN1, TCN2, IL17C, G6PD, PTGS2, TNFRSF13B, IL10, PSMA6, TUBB1, BTF3P11, KLK1, GRIN2B, DHX40, HPGDS,
TMBIM6, SEMA3A, DDAH1, IRF9, SRF, NEIL1, LOC102724560, MAOA, P4HB, LCN2, ACE2, PDCD10, TRIM69, WDFY4, SELL, WNK1, HLA-G, HSPB2, AQP4, F13A1, MANF, CDKN2A, CCR2, LPL, HTR2A,
ENPP4, KCNQ1, C5, DCX, GCHFR, MT-TK, PDE3A, FASLG, ASPG, HTRA1, DEFB1, SOD1, COL4A2, NTRK2, IL17A, LIF, ACE, CALM1, ADD1, ACHE, AKR1B1, TPP2, BCHE, PIK3CB, PROM1,
FBN2, CCM2, MMP3, HLA-A, NR3C2, BCL2, MIR29B2, SLC12A2, CD14, EPHX2, SPP1, EEF1A2, PSMD9, LIMK1, SLC11A2, CAV1, RUNX1T1, IL22, RHO, LRCH1, CEBPD, SCN2A, CASP9, HOMER2, CARTPT,
CXCR3, PTPRG, DCTN5, SHMT1, CAPN1, ITGAV, HDAC1, DEFB4A, ABO, CEACAM20, IL1B, IL6R, SELP, NOS1, HOMER1, CLDN1, HLA-DRB1, UCN, HAP1, UGT1A1, LRRFIP1, INS, GRIN2A, ABCG2, FLNA,
CNR1, MAML3, LRP1, FUNDC2, NPPB, AKR1A1, SH3PXD2A, RAPGEF3, ALDH7A1, RAMP1, ABHD2, MIR503, MT-TL1, VHL, IL1A, VEGFA, SLC7A13, PSEN1, AGTR2, PRRC2A, TAC1, LSAMP, SRSF3, MBP, SIK3,
RMC1, GUCY1A1, ABCB1, PLG, GATA3, UPK3B, CSF3R, SLC19A1, NPPA, ADA2, F12, NOS2, GRK4, CHMP2B, CYP2J2, CYP4F2, CDK5R1, CDKN2B, OMG, SACM1L, PAEP, ZBTB16, CCS, APRT, AKT1,
GRM2, TGFBI, PLAU, SERPINB6, ENTPD1, ACSS2, GP1BA, TTC7B, ITPK1, COL11A2, CD34, TIPARP, PWAR4, FLT1, TRMU, VDR, GATA4, TSPAN15, CDR1, TGFB1, MMP2, AXL, CETP, ZFHX3, ACAD9,
IRF4, EDNRB, TNF, HLA-DPB1, SIRT1, PDE4D, TBL2, PNMT, LTBR, ITGA2B, ANGPT1, NFE2L2, CRYGD, GSR, PLA2G7, ROBO3, NDUFC2, OCLN, GPX4, CPB2, CXCL10, PREP, GTF2IRD1, ODC1, SELE,
GHR, LPA, HMGB1, CALD1, CYP2C8, MIR130A, FABP2, MMP14, FGB, TBX3, GRHL1, RGS7, ADRB2, POLG, PLA2G6, GORASP1, HTR2B, GHS, HFE, RENBP, MMP1, MAP6, ARHGEF10, ABCC8, KIF6,
TPPP, ALDH2, PHACTR1, PLA2G1B, CBS, NR4A2, JAG1, EZH2, CERT1, IL1RN, PSMB7, TEK, TFPI2, NPAS4, F2R, SLC8A1, F5, GLP1R, KCNA3, ARSA, CYBB, ADH1C, TK2, ADM, PARP1,
AGER, TNNT2, TSPAN10, SELENOS, GJA1, ADCY9, APEX1, CST3, SMARCA4, SAMHD1, EDN1, ATP2B1, VCAM1, TBC1D9, GOLGB1, FOLH1, XPNPEP1, KRT90P, PARK7, AGT, HSPA1L, CASP3, CLDN5, IRF3, CCL4L2,
GPX3, MRPL18, PLAT, TBCEL, CDKN2B-AS1, IFNB1, ENPP1, APOL1, DEFB4B, SIGMAR1, F11R, IDS, CCR5, PRH2, PADI4, HBA2, HSPA4, PDE4DIP, HSD17B6, CDKAL1, SLC1A4, NRG1, PTCSC3, CEACAM1, OR10A4,
LOC107984148, MIR424, AIFM1, PTGES, FOXF2, CCL11, CCDC88A, ACCS, LTB4R2, JAK2, RBM45, VWF, MOG, F3, GSTM1, CRIP3, IGFALS, NINJ2, TXNRD1, PPP1R1B, ENSA, PON2, ST8SIA4, APOB, TEKT4,
ITGAL, CLIP2, HP, TNNI3, ACTA2, SCN5A, CD40, KCNMA1, AGO2, WDTC1, HRES1, IL12A, NKX2-5, MIRLET7B, CX3CR1, CCDC102B, REN, DECR1, IL21, MIR107, NOD1, PIK3R1, ITGA2, PRKAA2, ABCC6,
PIK3CG, CRHBP, ARL6IP6, IL4R, CYBA, TNFRSF11B, CS, MIR29B1, SERPINE1, GNAQ, HABP2, LINC00624, TREX1, CXCL16, MIR211, PON3, TIMP2, PKD1L3, CCL4, SLC35F3, SLC6A4, MNAT1, GDF15, OLR1, TOLLIP,
IL20, MAT1A, PLCG1, APOA5, NOS3, AREG, HDAC9, LAMA1, CXCL8, HOMER3, KCNK2, UNG, ELN, CALM3, HPSE2, MMP9, ECE1, ERCC2, DNASE1, CD36, NES, STAT1, APOE, TAS2R50, PRL,
SLC5A4-AS1, MTHFR, ESR2, MIR181D, PROCR, MSC, GLA, MBL2, RBM8A, CYP11B2, ERVK-11, NQO1, MIF, LIPC, ANGPT2, MMRN1, THBS1, SOD2, HSPA1A, EGFL7, CYP2B6, PLA2G2A, PCA3, TNFRSF12A, PPARGC1A,
APOC3, ADRB1, CCL4L1, GDNF, ANK2, PLIN1, LMNA, LTA, ERVK-19, RYR1, FXN, CDCA5, PDGFD, TGM2, PTGER1, MT2A, PIK3CD, HBB, LTA4H, DMXL2, HPSE, NPR3, MIR103A1, GSTK1, CXCR4,
GSTO1, PIN1, AKR1C4, HTR4, AVP, EGR1, F7, BDNF, LDLR, NLRP3, PAOX, ATP5MK, HIF1A, MYH15, SLCO6A1, CD68, GDF10, TSPAN2, PLPP3, CHI3L1, PDE5A, OPA1, TLR4, PLA2G15, TIMP1,
PC, TRAF1, HTR1D, PRPF8, TNFSF14, MAP3K5, SPHK2, FUT1, CASZ1, KCNK3, MPIG6B, CACNA1A, CIMT, SERPINB2, BAZ1B, CBFA2T2, LARS2, FARP1, HMOX1, AHR, SMOX, CYP2C19, GIP, F2RL3, CASP6,
AOC3, PPARG, ALB, S100B, FMNL2, MIR223, PRKAG2, TNFRSF1A, LAMP3, SETD2, TP53, NOX4, CXCL12, GTF2I, GGCX, DEFB104B, AGTR1, TGFBR3, LEP, CRH, ESR1, FTO, CSRP3, TICAM1, RNASE2,
F2, ZCCHC8, CCL3, NGB, SLC30A3, APOD, SLC44A2, PM20D1, PIK3CA, PHF14, TEAD1, GP6, NOP2, PAPPA2, HDAC2, GRIN1, ZCCHC14, EDNRA, PRG3, ZC3HC1, PAWR, ABCA1, ADAMTS13, SERPINA3, GALNT2,
CYP1A1, AGXT2, SIRT3, RNLS, CLDND1, CASP8, HSPB3, LRP6, RCAN1, IGF1, VAMP8, MTR, MAP3K11, RAC1, UBE2Z, TCFL5, APP, CDK6, CDKN1B, PHF20L1, RFC2, FCN2, ADAM17, NAA25, SLC5A4,
DEFB104A, SORBS1, GNB3, POLK, MYH14, ZNF880, GIPR, SELPLG, SUGP1, TULP2, COL4A1, CAD, GRIA2, KLF2, LTC4S, CDK5, KIF1B, ACSM3, NGF, DDAH2, RNASE3, PTGS1, MMP12, NOTCH1, ANXA1,
IL18, MAG, FAS, LAMC2, SEMA5B, PON1, A2M, PTPRB, NFKB1, INPPL1, NOTCH3, CALM2, TIMP3, CLDN7, TRAP1, EPO, THBD, GP9, P2RY12, ENG, CELSR1, CAPN2, BHMT, ITGB3, DMRT1,
VKORC1, HTR1A, CARD8, HSPA1B, ITGB2, MDM4, TSPO, PRKCH, EGF, ADAMTS1, KALRN, TXN, XRCC1, ALOX5AP, MFN2, PTPN22, MIR146A, APOA1, MIR410, KLKB1, GFAP, CCL7, TCF7L2, C3, TXNRD2,
HSPB1, RELA, F8, WNT2B, ZMPSTE24, C4B, CAT, TNFSF10, GPX1, WDR12, NPY, MMP10, SMAD1, ACVRL1, CCL2, BMP7, PRNP, TFAM, ELANE, IGFBP3, ADH1B, SYT1, LARS1, S100A1, CARMIL1,
MCEMP1, AGA, VPS51, CHDH, PCSK9, CASQ1, LTB4R, MIR221, ASCL1, RETN, CRP, REST, GCKR, AFP, TBL1X, POU2F3, GH1, ALOX5, IL17B, IL4, IRF1, SMAD3, CD47, CYP2C9, C20orf181,
SERPINC1, HBA1, FADS1, TNFSF4, KLK6, ICAM1, MTX1, SHC1, FGG, SHH, JPH3, CLOCK, CHD3, MIR499A, TMED9, IMPA2, UCP2

Gene list: Cerebrovascular accident
